GEMIN4 (Homo sapiens): relations recorded in curated interaction databases

GEMIN4 interacts with ACTR1B (BioGRID) [PMID 23221635]; AGO1 (IntAct/BioGRID) [PMID 17932509]; AGO2 (IntAct/BioGRID) [PMID 11914277, 14970384, 17932509, 23143396]; AHCY (IntAct) [PMID 28877994]; AKAP9 (BioGRID) [PMID 23221635]; ALDH3A2 (BioGRID) [PMID 26186194, 33961781]; ALPP (IntAct/BioGRID) [PMID 32296183]; ANLN (BioGRID) [PMID 35271311]; ARAF (BioGRID) [PMID 29777862]; ARL13B (BioGRID) [PMID 35271311]; ASXL1 (BioGRID) [PMID 32683582]; ATF1 (BioGRID) [PMID 29884807, 35271311]; AURKB (BioGRID) [PMID 31586073]; BAD (IntAct/BioGRID) [PMID 31980649]; BAP1 (BioGRID) [PMID 35446349]; BARD1 (BioGRID) [PMID 22990118]; BIRC3 (BioGRID) [PMID 30948266]; BMI1 (IntAct/BioGRID) [PMID 24457600, 34316702]; BRF2 (IntAct/BioGRID) [PMID 17353931]; BTNL9 (BioGRID) [PMID 33961781]; C3orf18 (BioGRID) [PMID 33961781]; CALCOCO2 (BioGRID/HPRD) [PMID 12869526, 23143396]; CCDC185 (IntAct/BioGRID) [PMID 32296183]; CCNF (BioGRID) [PMID 33729478, 36114006]; CCT3 (IntAct/BioGRID) [PMID 32296183].
GEMIN4 interacts with CD2BP2 (BioGRID) [PMID 28561026]; CD40 (BioGRID) [PMID 33961781]; CD70 (BioGRID) [PMID 33961781]; CD74 (IntAct/BioGRID) [PMID 30833792]; CDC20B (IntAct/BioGRID) [PMID 32296183]; CDC5L (IntAct/BioGRID) [PMID 20467437]; CDK4 (IntAct/BioGRID) [PMID 17353931]; CERCAM (IntAct/BioGRID) [PMID 32296183]; CFP (IntAct/BioGRID) [PMID 32296183]; CFTR (IntAct) [PMID 36012204]; CHCHD1 (BioGRID) [PMID 32877691]; CHD3 (BioGRID) [PMID 28977666]; CHMP4C (BioGRID) [PMID 31586073]; CIAO1 (BioGRID) [PMID 37689310]; CLN3 (IntAct/BioGRID) [PMID 20562859]; CLNS1A (BioGRID/HPRD) [PMID 11713266, 35271311]; CLTCL1 (BioGRID) [PMID 33961781]; COMTD1 (BioGRID) [PMID 33961781]; COPG1 (BioGRID) [PMID 35271311]; COPS5 (BioGRID) [PMID 31950832]; COX20 (BioGRID) [PMID 33961781]; CPSF6 (BioGRID) [PMID 35271311]; CREB3L3 (BioGRID) [PMID 33961781]; CRYAB (IntAct/BioGRID) [PMID 26186194, 28514442, 33961781]; CTBP1 (IntAct) [PMID 31041561].
GEMIN4 interacts with CTTN (IntAct) [PMID 28877994]; CUL3 (BioGRID) [PMID 35563538]; DDA1 (BioGRID) [PMID 37689310]; DDRGK1 (BioGRID) [PMID 32807901]; DDX20 (IntAct/BioGRID/HPRD) [PMID 10725331, 11713266, 11714716, 11914277, 12065586, 12668731 and 6 more]; DHX9 (BioGRID/HPRD) [PMID 11149922]; DICER1 (IntAct/BioGRID) [PMID 23143396, 23752268]; DMPK (BioGRID) [PMID 21988832]; DOT1L (BioGRID) [PMID 35850772]; DUSP26 (BioGRID) [PMID 28675297]; E2F1 (BIND) [PMID 12808131]; ECT2 (BioGRID) [PMID 31586073]; EEF1AKMT3 (BioGRID) [PMID 33961781]; EGFR (BioGRID) [PMID 23956138, 35384245]; EGLN3 (BioGRID) [PMID 26972000]; EPB41L5 (BioGRID) [PMID 33961781]; ESR1 (IntAct/BioGRID) [PMID 31527615]; ESR2 (BioGRID) [PMID 29509190]; EWSR1 (BioGRID) [PMID 29884807]; F2RL1 (BioGRID) [PMID 26186194, 33961781]; FA2H (BioGRID) [PMID 33961781]; FAXC (BioGRID) [PMID 33961781]; FBL (BioGRID) [PMID 11509230]; FBXL12 (IntAct/BioGRID) [PMID 32296183]; FBXW10 (HPRD) [PMID 12065586].
GEMIN4 interacts with FGF14 (BioGRID) [PMID 33961781]; FIBP (IntAct/BioGRID) [PMID 17353931]; FLAD1 (BioGRID) [PMID 21988832]; FLT3 (IntAct/BioGRID) [PMID 35384245]; FPR1 (BioGRID) [PMID 33961781]; FUS (BioGRID) [PMID 29884807, 35271311]; FZD10 (IntAct/BioGRID) [PMID 28514442, 33961781]; GAR1 (BioGRID) [PMID 11509230]; GEMIN2 (IntAct/BioGRID/HPRD) [PMID 10725331, 11713266, 12065586, 23221635, 24981860, 28514442 and 1 more]; GEMIN5 (IntAct/BioGRID/HPRD) [PMID 11714716, 12065586, 23221635, 26496610]; GEMIN6 (IntAct/BioGRID/HPRD) [PMID 11748230, 12065586, 24981860, 28514442, 33961781]; GEMIN7 (IntAct/BioGRID) [PMID 24981860, 26496610, 33961781]; GEMIN8 (BioGRID) [PMID 24981860, 33961781]; GIGYF2 (BioGRID) [PMID 20696395]; GIPC1 (IntAct/BioGRID) [PMID 17353931]; GLYR1 (BioGRID) [PMID 21988832]; GPR17 (BioGRID) [PMID 33961781]; GPR45 (BioGRID) [PMID 33961781]; GPR84 (BioGRID) [PMID 33961781]; GRB7 (BioGRID) [PMID 34718347]; GRK5 (BioGRID) [PMID 22952844]; GSK3B (IntAct/BioGRID) [PMID 17353931]; HAX1 (BioGRID) [PMID 32877691]; HCST (BioGRID) [PMID 33961781]; HDAC1 (BioGRID) [PMID 34709266].
GEMIN4 interacts with HDAC11 (IntAct/BioGRID) [PMID 23752268]; HR (IntAct/BioGRID) [PMID 32296183]; HSPB1 (BioGRID) [PMID 30669930]; ILK (IntAct/BioGRID) [PMID 17353931]; ILVBL (BioGRID) [PMID 33961781]; IQCB1 (IntAct/BioGRID) [PMID 21565611]; JUN (IntAct) [PMID 25609649]; KANK2 (IntAct/BioGRID) [PMID 32296183]; KARS1 (HPRD) [PMID 12869526]; KBTBD4 (BioGRID) [PMID 33417871]; KDM1A (BioGRID) [PMID 34709266]; KDM6B (BioGRID) [PMID 30224337]; KIF14 (BioGRID) [PMID 31586073]; KIF23 (BioGRID) [PMID 31586073]; KRTAP13-2 (IntAct/BioGRID) [PMID 32296183]; KRTAP13-4 (IntAct/BioGRID) [PMID 32296183]; KRTAP15-1 (IntAct/BioGRID) [PMID 32296183]; KRTAP19-7 (BioGRID) [PMID 33961781]; KRTAP2-3 (BioGRID) [PMID 32296183]; KRTAP2-4 (IntAct/BioGRID) [PMID 32296183]; KRTAP9-2 (IntAct/BioGRID) [PMID 32296183]; LGALS1 (BioGRID/HPRD) [PMID 11522829]; LGALS3 (BioGRID/HPRD) [PMID 11522829]; LMBR1L (BioGRID) [PMID 31073040]; LRRK2 (IntAct) [PMID 31046837].
GEMIN4 interacts with LSM1 (BioGRID) [PMID 29395067]; LSM2 (BioGRID) [PMID 29395067]; LY86 (IntAct/BioGRID) [PMID 32296183]; MAD2L2 (BioGRID) [PMID 30154076]; MAP3K1 (IntAct) [PMID 14743216]; MEN1 (BioGRID) [PMID 35850772]; METTL14 (BioGRID) [PMID 36597993]; MFSD4A (BioGRID) [PMID 33961781]; MGARP (BioGRID) [PMID 33961781]; MIB1 (BioGRID) [PMID 24239288]; MORC4 (BioGRID) [PMID 21988832]; MTCH2 (BioGRID) [PMID 32877691]; MTX2 (BioGRID) [PMID 32877691]; MUL1 (BioGRID) [PMID 33961781]; MYC (BIND/IntAct/BioGRID) [PMID 12808131, 17353931, 29467282, 35013218]; MYCN (BioGRID) [PMID 35013218]; MYO6 (BioGRID) [PMID 24981860]; NAPA (IntAct) [PMID 28877994]; NAPG (IntAct) [PMID 28877994]; NCBP1 (IntAct) [PMID 32960270]; NCBP3 (IntAct) [PMID 32960270]; NCKIPSD (IntAct) [PMID 35016035]; NFKB2 (IntAct) [PMID 14743216]; NFKBIL1 (IntAct/BioGRID) [PMID 17353931]; NPPB (IntAct/BioGRID) [PMID 32296183].
GEMIN4 interacts with NPTN (BioGRID) [PMID 33961781]; NSD2 (BioGRID) [PMID 24923560]; NTRK1 (BioGRID) [PMID 25921289]; NUDCD1 (IntAct) [PMID 29021621]; NUFIP1 (BioGRID) [PMID 26275778]; NUP155 (BioGRID) [PMID 34079125]; OASL (IntAct/BioGRID) [PMID 30833792]; OBSL1 (BioGRID) [PMID 31343991]; OPRM1 (IntAct/BioGRID) [PMID 28514442]; P2RY10 (BioGRID) [PMID 33961781]; P2RY12 (BioGRID) [PMID 26186194]; P2RY6 (IntAct/BioGRID) [PMID 30833792]; P2RY8 (BioGRID) [PMID 33961781]; PARK7 (IntAct/BioGRID) [PMID 29128334]; PARP2 (BioGRID) [PMID 23221635]; PFN2 (BioGRID) [PMID 24981860]; PHF21A (BioGRID) [PMID 34709266]; PHGDH (IntAct) [PMID 28877994]; PHKA1 (BioGRID) [PMID 33961781]; PIAS3 (BioGRID/HPRD) [PMID 12869526, 21988832]; PLEKHA4 (BioGRID) [PMID 31091453]; PLEKHA7 (IntAct) [PMID 28877994]; PNKP (BioGRID) [PMID 15385968]; POLR2C (BioGRID) [PMID 34079125]; PPP4C (BioGRID/HPRD) [PMID 12668731].
GEMIN4 interacts with PPP4R2 (BioGRID) [PMID 12668731]; PRC1 (BioGRID) [PMID 31586073]; PRKN (BioGRID) [PMID 35256949]; PRMT1 (BioGRID) [PMID 34728620]; PRMT5 (HPRD) [PMID 11713266]; PRPF8 (BioGRID) [PMID 28515276]; PSMB1 (IntAct/BioGRID) [PMID 32296183]; PTCD1 (IntAct/BioGRID) [PMID 32296183]; PTEN (BioGRID) [PMID 31685992]; PTGER3 (BioGRID) [PMID 26186194]; PTP4A3 (IntAct) [PMID 17353931]; PTPN9 (BioGRID) [PMID 27432908]; PXMP2 (BioGRID) [PMID 33961781]; RAD51D (IntAct/BioGRID) [PMID 32296183]; RAF1 (BioGRID) [PMID 36244648]; RBM39 (BioGRID) [PMID 35271311]; RCOR1 (BioGRID) [PMID 34709266]; RHOA (IntAct/BioGRID) [PMID 31980649]; RHOBTB1 (BioGRID) [PMID 31871319]; RIPK2 (IntAct) [PMID 14743216]; RMND5A (BioGRID) [PMID 29911972]; RN7SL1 (BioGRID) [PMID 23221635]; RNF4 (BioGRID) [PMID 29180619]; RNFT1 (BioGRID) [PMID 32614325]; RNPS1 (IntAct/BioGRID) [PMID 17353931].
GEMIN4 interacts with RNU1-1 (BioGRID) [PMID 23221635]; RNU2-1 (BioGRID) [PMID 23221635]; RPA1 (BioGRID) [PMID 24332808]; RPA2 (BioGRID) [PMID 24332808]; RPA3 (BioGRID) [PMID 24332808]; RPN1 (IntAct) [PMID 28877994]; RPRD1B (IntAct) [PMID 28877994]; RPSA (IntAct) [PMID 28877994]; RRBP1 (IntAct) [PMID 28877994]; RRP1B (IntAct) [PMID 20926688]; RSPRY1 (IntAct) [PMID 28877994]; S1PR4 (IntAct/BioGRID) [PMID 32296183]; SAFB (IntAct) [PMID 28877994]; SDC4 (IntAct) [PMID 28877994]; SEC13 (IntAct) [PMID 28877994]; SEC23A (IntAct) [PMID 28877994]; SEC23B (IntAct) [PMID 28877994]; SEC24C (IntAct) [PMID 28877994]; SEH1L (IntAct) [PMID 28877994]; SEMA7A (IntAct) [PMID 28877994]; SEPHS1 (IntAct) [PMID 28877994]; SEPTIN2 (IntAct) [PMID 28877994]; SEPTIN7 (IntAct) [PMID 28877994]; SERPINH1 (IntAct) [PMID 28877994]; SET (IntAct) [PMID 28877994].
GEMIN4 interacts with SETD1A (IntAct) [PMID 28877994]; SF1 (IntAct) [PMID 28877994]; SFPQ (IntAct) [PMID 28877994]; SGF29 (IntAct) [PMID 28877994]; SGTA (IntAct) [PMID 28877994]; SH3GL1 (IntAct) [PMID 28877994]; SH3KBP1 (IntAct) [PMID 28877994]; SHKBP1 (IntAct) [PMID 28877994]; SIGLECL1 (IntAct/BioGRID) [PMID 28514442, 33961781]; SIPA1L3 (IntAct) [PMID 28877994]; SIRT7 (BioGRID) [PMID 22586326]; SLBP (IntAct) [PMID 28877994]; SLC15A3 (IntAct/BioGRID) [PMID 30833792]; SLC2A1 (BioGRID) [PMID 33961781]; SLX1A (IntAct/BioGRID) [PMID 19596235]; SLX1B (IntAct/BioGRID) [PMID 19596235]; SMN1 (IntAct/BioGRID/HPRD) [PMID 10942426, 11713266, 11714716, 12065586, 12668731, 19928837 and 7 more]; SMN2 (IntAct/BioGRID/HPRD) [PMID 10942426, 11713266, 11714716, 12065586, 12668731, 19928837 and 7 more]; SMTN (IntAct) [PMID 28877994]; SNAI1 (BioGRID) [PMID 29331416]; SNCA (BioGRID) [PMID 36634849]; SNRNP70 (IntAct/BioGRID) [PMID 24981860, 28514442, 28877994, 29802200, 33961781]; SNRPA (BioGRID) [PMID 35271311]; SNRPB (IntAct/BioGRID/HPRD) [PMID 10725331, 11713266, 17353931, 33961781, 35271311]; SNRPB2 (BioGRID) [PMID 35271311].
GEMIN4 interacts with SNRPC (BioGRID) [PMID 35271311]; SNRPD1 (IntAct/HPRD) [PMID 10725331]; SNRPD2 (IntAct/BioGRID/HPRD) [PMID 10725331, 24981860, 35271311]; SNRPD3 (IntAct) [PMID 10725331]; SNRPE (IntAct/BioGRID) [PMID 10725331, 24981860, 28514442, 33961781]; SNRPF (IntAct/BioGRID) [PMID 24981860, 28514442, 33961781, 35271311]; SNRPG (BioGRID) [PMID 28514442, 33961781]; SNRPGP15 (IntAct) [PMID 28514442]; SNRPN (IntAct/BioGRID/HPRD) [PMID 10725331, 11713266, 17353931, 33961781]; SNW1 (IntAct/BioGRID) [PMID 20467437, 28877994]; SNX9 (IntAct) [PMID 28877994]; SORBS1 (IntAct) [PMID 28877994]; SORBS2 (IntAct) [PMID 28877994]; SPG21 (IntAct/BioGRID) [PMID 32296183]; SPINT1 (IntAct) [PMID 28877994]; SPRY1 (IntAct/BioGRID/HPRD) [PMID 12869526, 21988832, 32296183]; SPTAN1 (IntAct) [PMID 28877994]; SPTBN1 (IntAct) [PMID 28877994]; SQSTM1 (IntAct/BioGRID) [PMID 21988832, 28877994]; SRC (IntAct) [PMID 28877994]; SRP54 (BioGRID) [PMID 23221635]; SRP9 (BioGRID) [PMID 23221635]; SRRM2 (IntAct) [PMID 28877994]; SRRT (IntAct/BioGRID) [PMID 21988832, 28877994]; SSR1 (IntAct) [PMID 28877994].
GEMIN4 interacts with STIP1 (BioGRID) [PMID 33239621]; STOML2 (IntAct) [PMID 28877994]; STON2 (IntAct) [PMID 28877994]; STRAP (IntAct/BioGRID) [PMID 24981860, 28514442, 29395067, 33961781]; STXBP2 (HPRD) [PMID 11748230]; SYNCRIP (BioGRID) [PMID 29395067]; TACSTD2 (BioGRID) [PMID 33961781]; TAF1 (BIND) [PMID 12808131]; TAP1 (IntAct/BioGRID) [PMID 32296183]; TIA1 (BioGRID) [PMID 29395067]; TIMM29 (BioGRID) [PMID 32877691]; TIPARP (BioGRID) [PMID 35439318]; TMEM41B (BioGRID) [PMID 30352685]; TMPRSS11B (BioGRID) [PMID 34709727]; TNFSF13B (IntAct/BioGRID) [PMID 30833792]; TOP1 (BioGRID) [PMID 12549820]; TP53BP1 (IntAct/BioGRID) [PMID 29656893]; TPTE (IntAct/BioGRID) [PMID 28330616]; TPTE2 (BioGRID) [PMID 28675297]; TRIM67 (BioGRID) [PMID 36215168]; TSBP1 (HPRD) [PMID 12869526]; TSC22D1 (IntAct) [PMID 17353931]; TYROBP (BioGRID) [PMID 33961781]; UBE2O (BioGRID) [PMID 36273042]; UBL4A (BioGRID) [PMID 23246001].
GEMIN4 interacts with UFC1 (IntAct/BioGRID) [PMID 32296183]; UFL1 (BioGRID) [PMID 32807901]; UNC93B1 (IntAct/BioGRID) [PMID 30833792]; USP15 (IntAct/BioGRID) [PMID 32296183]; USP2 (IntAct/BioGRID) [PMID 32296183]; USP9X (BioGRID) [PMID 23112048]; UXS1 (IntAct/BioGRID) [PMID 28514442]; VIPR2 (BioGRID) [PMID 33961781]; VIRMA (BioGRID) [PMID 29507755]; WRAP73 (IntAct) [PMID 17353931]; WWOX (BioGRID) [PMID 30619736]; YBX1 (IntAct) [PMID 23986595]; ZDHHC5 (IntAct) [PMID 31402609]; ZNF326 (IntAct/BioGRID) [PMID 32296183]; ZNF35 (IntAct/BioGRID) [PMID 32296183].
GEMIN4 is in a complex with CLNS1A (CORUM) [PMID 11713266]; DDX20 (IntAct/CORUM) [PMID 11149922, 11713266, 11714716, 11748230, 12065586, 12067652 and 7 more]; DERL1 (CORUM) [PMID 16186510]; DHX9 (CORUM) [PMID 11149922]; GEMIN2 (IntAct/CORUM) [PMID 11149922, 11522829, 11713266, 11714716, 11748230, 12065586 and 6 more]; GEMIN5 (IntAct/CORUM) [PMID 11714716, 11748230, 12065586, 12067652, 14681455, 15120993 and 4 more]; GEMIN6 (IntAct/CORUM) [PMID 11748230, 12065586, 12067652, 14681455, 15120993, 15494309 and 2 more]; GEMIN7 (IntAct/CORUM) [PMID 11748230, 12065586, 12067652, 14681455, 15120993, 15494309 and 2 more]; GEMIN8 (IntAct/CORUM) [PMID 12067652, 14681455, 15120993, 17178713, 32485878]; GTF2B (CORUM) [PMID 11149922]; LGALS1 (CORUM) [PMID 11522829]; LGALS3 (CORUM) [PMID 11522829]; POLR2A (CORUM) [PMID 11149922]; PPP4C (CORUM) [PMID 12668731]; PPP4R2 (CORUM) [PMID 12668731]; PRMT5 (CORUM) [PMID 11713266]; SMN1 (IntAct/CORUM) [PMID 11522829, 11713266, 11714716, 12065586, 12067652, 14681455 and 4 more]; SMN2 (IntAct/CORUM) [PMID 11522829, 11713266, 11714716, 12065586, 12067652, 14681455 and 4 more]; SNRPA (CORUM) [PMID 11748230, 15494309]; SNRPB (CORUM) [PMID 11149922, 11713266, 11748230, 15494309, 17178713]; SNRPB2 (CORUM) [PMID 11149922]; SNRPD1 (CORUM) [PMID 11522829, 11748230, 17178713]; SNRPD2 (CORUM) [PMID 11522829, 11748230, 17178713]; SNRPD3 (CORUM) [PMID 11522829, 11748230, 17178713]; SNRPE (CORUM) [PMID 11748230, 17178713].
GEMIN4 is in a complex with SNRPF (CORUM) [PMID 11748230, 17178713]; SNRPG (CORUM) [PMID 11748230, 17178713]; SNRPN (CORUM) [PMID 11149922, 11748230]; STRAP (IntAct/CORUM) [PMID 12067652, 14681455, 15120993, 15494309, 17178713, 32485878]; SYVN1 (CORUM) [PMID 16186510]; TBP (CORUM) [PMID 11149922].